# actin cortical patch organization

Organism: Danio rerio
Source: Gene Ontology annotations
Aspect: biological process
Evidence codes: IBA biological aspect of ancestor

A process that is carried out at the cellular level and results in the assembly, arrangement of constituent parts, or disassembly of an actin cortical patch, a discrete actin-containing structure found at the plasma membrane in cells, at sites of endocytosis.

Genes annotated directly (1):
- actr3b (actin related protein 3B): involved in, IBA

Identifier: GO:0044396
Synonyms: actin cortical patch organisation
Parent terms: is a cellular component organization; part of cortical actin cytoskeleton organization
